# glycine catabolic process

Organism: Schizosaccharomyces pombe
Source: Gene Ontology annotations
Aspect: biological process
Evidence codes: IEA electronic annotation

The chemical reactions and pathways resulting in the breakdown of glycine.

Genes annotated directly (2):
- gcv2 (glycine cleavage complex subunit P): involved in, IEA
- gcv1 (glycine decarboxylase T subunit gcv1): involved in, IEA

Further genes annotated to more specific terms (2):
gcv3 dld1

Identifier: GO:0006546
Synonyms: glycine breakdown; glycine catabolism; glycine degradation
Parent terms: is a glycine metabolic process; is a amino acid catabolic process; is a proteinogenic amino acid catabolic process
Child terms with annotated genes: glycine decarboxylation via glycine cleavage system (4)
